# abnormal muscle spindle morphology

Organism: Mus musculus (genes given as human orthologs)
Source: Harmonizome dataset MPO Gene-Phenotype Associations
Set type: phenotype
Association: gene-phenotype associations from phenotyping studies of knockout mice
Measurement: association by various assays depending on phenotype

any structural anomaly of the sensory organs in muscle that are involved in the stretch reflex (Mammalian Phenotype Ontology, MP_0004069)

Genes (14):
- BACE1 (beta-secretase 1)
- DST (dystonin)
- EGR3 (early growth response 3)
- ERBB2 (erb-b2 receptor tyrosine kinase 2)
- ETV1 (ETS variant transcription factor 1)
- GDNF (glial cell derived neurotrophic factor)
- GFRA1 (GDNF family receptor alpha 1)
- NGFR (nerve growth factor receptor)
- NRG1 (neuregulin 1)
- NTF3 (neurotrophin 3)
- NTRK1 (neurotrophic receptor tyrosine kinase 1)
- RET (ret proto-oncogene)
- RUNX3 (RUNX family transcription factor 3)
- SHC1 (SHC adaptor protein 1)

Link: http://www.informatics.jax.org/searches/Phat.cgi?id=MP:0004069
